GO term: cellular response to UV
Species: Drosophila melanogaster
Database: Gene Ontology annotations
Description: Any process that results in a change in state or activity of a cell (in terms of movement, secretion, enzyme production, gene expression, etc.) as a result of an ultraviolet radiation (UV light) stimulus. Ultraviolet radiation is electromagnetic radiation with a wavelength in the range of 10 to 380 nanometers.
Identifier: GO:0034644
Synonyms: cellular response to ultraviolet light stimulus; cellular response to ultraviolet radiation stimulus; cellular response to UV light stimulus; cellular response to UV radiation stimulus
Parent terms: is a response to UV; is a cellular response to light stimulus
Child terms with annotated genes: phototransduction, UV (5); UV-damage excision repair (3)
Aspect: biological process
Evidence codes: IEA electronic annotation; IEP expression pattern; ISS sequence or structural similarity

Genes annotated directly (8):
- CG17059 (uncharacterized protein): involved in, ISS
- Cul4 (Cullin 4): involved in, IEA
- TotA (Turandot A): involved in, IEP PMID:11409894
- TotB (Turandot B): involved in, IEP PMID:11409894
- TotC (Turandot C): involved in, IEP PMID:11409894
- TotE (Turandot E): involved in, IEP PMID:11409894
- TotF (Turandot F): involved in, IEP PMID:11409894
- TotZ (Turandot Z): involved in, IEP PMID:11409894

Further genes annotated to more specific terms (8):
ninaD mus201 ninaC Rh4 Xpac ninaB Rh3 Ercc1
